Organism: Homo sapiens
Source: Alliance of Genome Resources disease annotations
Evidence codes: IAGP association of genotype and phenotype; IEA electronic annotation

Associated genes (3):
- ARSL (arylsulfatase L): implicated, IAGP
- EBP (EBP cholestenol delta-isomerase): implicated via orthology, IEA based on Ebp (Mmu)
- NSDHL (NAD(P) dependent 3-beta-hydroxysteroid dehydrogenase NSDHL): implicated via orthology, IEA based on Nsdhl (Mmu)

Disease: X-linked chondrodysplasia punctata 1
A chondrodysplasia punctata that is characterized by maxillary hypoplasia, stippled chondrodystrophy, flat nasal tip and short columella, and that has material basis in a mutation in the ARSE gene on chromosome Xp22.
Identifier: DOID:0060292
Synonyms: ARSE-RELATED DISORDERS; ARSL-RELATED DISORDER; arylsulfatase E deficiency; Brachytelephalangic Chondrodysplasia Punctata; CDPX1; chondrodystrophia calcificans congenita
Parent terms: is a X-linked recessive disease; is a chondrodysplasia punctata
